# abnormal trabecular bone volume

Organism: Mus musculus (genes given as human orthologs)
Source: Harmonizome dataset MPO Gene-Phenotype Associations
Set type: phenotype
Association: gene-phenotype associations from phenotyping studies of knockout mice
Measurement: association by various assays depending on phenotype

any anomaly in the amount of space occupied by trabecular bone tissue in the skeleton (Mammalian Phenotype Ontology, MP_0010877)

Genes (57):
ABCB4, ADIPOQ, AGER, ANKH, CCR2, CD47, CHSY1, CLCN7, CLDN18, CLEC2D, COL2A1, CSF1, CST5, CTSK, ESRRA, FAM20C, FARP2, FIG4, FZD9, GATA1, GNPTAB, GPR65, GSK3B, INPP5D, IRAK3,
ISG15, JDP2, KITLG, KLF10, LRRK1, MCPH1, NBR1, NCOR2, NFE2, NOS1, PDIA3, PDK4, PLCG2, POSTN, PRDM5, PTPN2, PTPRE, PYY, RASSF2, ROR2, SH3BP2, SIGLEC15, SOST, STAT1, TMEM119,
TMEM64, TNFRSF11A, TWSG1, TYROBP, VDR, WWOX, XYLT1

Link: http://www.informatics.jax.org/searches/Phat.cgi?id=MP:0010877
